Organism: Homo sapiens
Source: Enrichr library Rare Diseases GeneRIF ARCHS4 Predictions
Set type: genes associated with a disease
Resource: https://www.ncbi.nlm.nih.gov/gene/about-generif

Genes (200):
ABHD16B, AC025263.3, ACACA, AFDN, AFF1, AFF4, AHNAK, ANKHD1-EIF4EBP3, ANKRD17, ANXA9, ARFGEF1, ARFGEF2, ARHGAP35, ARHGEF12, BAZ2A, BCORL1, BIRC6, BLTP1, BLTP2, BRWD3, CCSER2, CDC42BPA, CDC42BPB, CELSR1, CELSR2,
CEP350, CH17-39B16.5, CHD2, CHD3, CHD4, CHD6, CNOT1, CPD, CPSF1P1, CREBBP, CTNND1, DAG1, DDX17, DHX9, DIDO1, DIP2B, DNM1P47, DYNC1H1, EDEM1, EP300, EP400, EXOC6B, FAM149A, FAM168A, FAM199X,
FAM20B, GATAD2B, GBF1, GNAS, GOLGA2P7, GOLGB1, GPR107, GRHL2, GS1-124K5.12, GSK3B, GTF2I, GTF3C1, GTPBP1, GUSBP6, GUSBP8, HDAC4, HECTD4, HERC1, HERC2, HIPK1, HIPK2, HTT, HUWE1, KANSL1, KAT6A,
KCNJ18, KCTD3, KDM2A, KDM3B, KDM5C, KMT2A, KMT2C, KMT2D, KRT18P34, KRT18P52, LMTK2, LRRC37A14P, MACF1, MARF1, MARK2, MBTPS1, MED13, MEGF8, MGAT5, MIA3, MLLT6, MTCL2, MTOR, MYCBP2, NCOA6,
NEO1, NF1, NFAT5, NSD1, NUFIP2, NUMA1, ORC6, PCNX1, PCNX3, PI4KA, PIKFYVE, POGZ, PPP1R13B, PPP2R3B, PRPF8, PRRC2A, PRRC2B, PTPRJ, RAB5B, RABGAP1, RAI1, RALGAPA1, RALGAPA2, RALGAPB, RANBP2,
RBM33, RICTOR, RIMS4, RLIM, RNF169, RP11-1212A22.1, RP11-341D18.5, RP11-98J23.2, RPS3AP24, SCAP, SEC16A, SECISBP2L, SETD1B, SFPQ, SFSWAP, SH3GL3, SLK, SMARCC2, SMG7, SNX19, SNX8, SOS1, SP1, SPRED2, SPTBN1,
SRCAP, SREBF2, SRRM2, STRN, SUPT6H, TAF1, TANC2, TAOK1, TBC1D13, TBC1D30, TCF20, TET3, TMEM164, TNKS2, TNPO1, TNRC6A, TRAPPC10, TRIM44, TRIM69, TRIP12, TRPS1, TRRAP, TSC2, TSHZ3, TSPAN17,
TTC3, TTLL12, UBE4B, UBN2, UBR4, UCK2, USP24, USP32, UTRN, VPS13C, VPS13D, WDFY3, WDR26, WIZ, WNK1, YLPM1, ZC3H11A, ZFAND3, ZFP91, ZKSCAN1, ZMIZ1, ZNF536, ZNF609, ZNF664, ZNF81

Set: Fryns syndrome
